Sphingolipid Metabolism R-HSA-428157
Homo sapiens, Enrichr library Reactome 2022

Set type: genes taking part in a curated pathway
Resource: https://reactome.org/download-data

Genes (89):
- SGMS2 (sphingomyelin synthase 2)
- SGMS1 (sphingomyelin synthase 1)
- GLB1 (galactosidase beta 1)
- UGCG (UDP-glucose ceramide glucosyltransferase)
- EGFL7 (EGF like domain multiple 7)
- CERS1 (ceramide synthase 1)
- VAPA (VAMP associated protein A)
- SPHK2 (sphingosine kinase 2)
- SUMF1 (sulfatase modifying factor 1)
- UGT8 (UDP glycosyltransferase 8)
- ALDH3B2 (aldehyde dehydrogenase 3 family member B2)
- SPTSSB (serine palmitoyltransferase small subunit B)
- ARSA (arylsulfatase A)
- SMPD1 (sphingomyelin phosphodiesterase 1)
- ACER2 (alkaline ceramidase 2)
- CERS2 (ceramide synthase 2)
- ARSK (arylsulfatase family member K)
- GBA2 (glucosylceramidase beta 2)
- CERS4 (ceramide synthase 4)
- B3GALNT1 (beta-1,3-N-acetylgalactosaminyltransferase 1 (Globoside blood group))
- SGPP2 (sphingosine-1-phosphate phosphatase 2)
- CPTP (ceramide-1-phosphate transfer protein)
- HEXA (hexosaminidase subunit alpha)
- SPTLC2 (serine palmitoyltransferase long chain base subunit 2)
- NEU3 (neuraminidase 3)
- PLPP3 (phospholipid phosphatase 3)
- FA2H (fatty acid 2-hydroxylase)
- ESYT1 (extended synaptotagmin 1)
- GLTP (glycolipid transfer protein)
- DEGS1 (delta 4-desaturase, sphingolipid 1)
- SMPD3 (sphingomyelin phosphodiesterase 3)
- HEXB (hexosaminidase subunit beta)
- ALDH3A2 (aldehyde dehydrogenase 3 family member A2)
- GBA3 (glucosylceramidase beta 3 (gene/pseudogene))
- CERS3 (ceramide synthase 3)
- ARSF (arylsulfatase F)
- SPTLC3 (serine palmitoyltransferase long chain base subunit 3)
- SPTLC1 (serine palmitoyltransferase long chain base subunit 1)
- CSNK1G2 (casein kinase 1 gamma 2)
- ORMDL2 (ORMDL sphingolipid biosynthesis regulator 2)
- SPHK1 (sphingosine kinase 1)
- ARSL (arylsulfatase L)
- VAPB (VAMP associated protein B and C)
- ALDH3B1 (aldehyde dehydrogenase 3 family member B1)
- CTSA (cathepsin A)
- NAT8 (N-acetyltransferase 8 (putative))
- ARSB (arylsulfatase B)
- ENPP7 (ectonucleotide pyrophosphatase/phosphodiesterase 7)
- SMPD4 (sphingomyelin phosphodiesterase 4)
- GLB1L (galactosidase beta 1 like)
- SAMD8 (sterile alpha motif domain containing 8)
- ARSH (arylsulfatase family member H)
- NEU4 (neuraminidase 4)
- OSBP (oxysterol binding protein)
- ARSD (arylsulfatase D)
- ACER1 (alkaline ceramidase 1)
- CERT1 (ceramide transporter 1)
- PRKD2 (protein kinase D2)
- ORMDL1 (ORMDL sphingolipid biosynthesis regulator 1)
- PLPP1 (phospholipid phosphatase 1)
- KDSR (3-ketodihydrosphingosine reductase)
- PPM1L (protein phosphatase, Mg2+/Mn2+ dependent 1L)
- ARSJ (arylsulfatase family member J)
- NEU2 (neuraminidase 2)
- GM2A (ganglioside GM2 activator)
- PRKD1 (protein kinase D1)
- SGPL1 (sphingosine-1-phosphate lyase 1)
- DEGS2 (delta 4-desaturase, sphingolipid 2)
- SPTSSA (serine palmitoyltransferase small subunit A)
- GALC (galactosylceramidase)
- SFTPA2 (surfactant protein A2)
- SUMF2 (sulfatase modifying factor 2)
- ARSG (arylsulfatase G)
- ESYT3 (extended synaptotagmin 3)
- SGPP1 (sphingosine-1-phosphate phosphatase 1)
- CERK (ceramide kinase)
- ASAH1 (N-acylsphingosine amidohydrolase 1)
- PRKD3 (protein kinase D3)
- SPNS2 (SPNS lysolipid transporter 2, sphingosine-1-phosphate)
- B4GALNT1 (beta-1,4-N-acetyl-galactosaminyltransferase 1)
- PLPP2 (phospholipid phosphatase 2)
- STS (steroid sulfatase)
- ACER3 (alkaline ceramidase 3)
- ORMDL3 (ORMDL sphingolipid biosynthesis regulator 3)
- ASAH2 (N-acylsphingosine amidohydrolase 2)
- SMPD2 (sphingomyelin phosphodiesterase 2)
- ESYT2 (extended synaptotagmin 2)
- CERS6 (ceramide synthase 6)
- ARSI (arylsulfatase family member I)
